Organism: Candida tropicalis MYA-3404
Source: Gene Ontology annotations
Aspect: biological process
Evidence codes: IEA electronic annotation

Genes annotated directly (2):
- KEM1 (chromatin-binding exonuclease): acts upstream of or within, IEA
- EDC3 (Edc3p): acts upstream of or within, IEA

GO term: cytoplasmic stress granule assembly
The aggregation, arrangement and bonding together of proteins and RNA molecules to form a cytoplasmic stress granule.
Identifier: GO:0034063
Parent terms: is a membraneless organelle assembly
